Organism: Homo sapiens
Source: ChIP-Atlas target genes
Method: ChIP-seq peaks within 1 kb of the transcription start site, averaged over public experiments; at most 1,000 genes are listed

Genes ranked by mean peak score (1000):
NUF2, LATS1, CALU, LSM5, MCUR1, PAM, GALNT10, UIMC1, CSRNP2, NPC1, TRIM28, NFE2L1, HOXC5, ZNF335, TMEM72, ENDOG, CREM, RLIG1, C16orf95, EIF4A2, DUSP18, SPOUT1, FAM219A, DNAI1, XRCC4,
TMEM167A, SPAG5, CAMP, WDR7, KIF14, NUDT4B, ARHGEF2, WNK2, CDKN2A, CLDN1, CTSV, CAPZB, NR2C2, ANO10, ZFAND3, MYD88, ACAA1, CETN3, MYPOP, LMF1, SERTM1, RILP, SH3BGRL2, TRPM7, ZNF595,
SCARB1, PIP4P1, HRAS, ZFP36L2, IL17F, CCDC28B, WDR90, POLR3F, DZANK1, CD44, ANKRD36C, CYP27B1, KRT18, REPS1, RBM42, FZD4, NFYA, POLR3GL, ANKRD34A, CXCL2, ZNF529, ZNF382, LRIF1, NFE2L2, ANKRD26,
WDFY2, RNF125, ZSWIM2, KHDC1, FUT4, CDC42BPA, GLCCI1, RPS27L, MTFR2, FNDC5, ANKRD36, SLC16A11, DNAH14, B4GALNT4, SARS1, TOPORS, TZMP1, MAPK8IP1, GATAD2A, WWOX, MCCC2, PDZD4, EFCAB13, OSCP1, C18orf32,
PSORS1C1, MEGF8, CLVS2, SIRT2, NFKBIB, LMNA, NUDT4, CCNB3, COLGALT2, IPO9, LAPTM4A, PCSK1, CDC27, DTD1, TARBP2, RUNDC3B, CDCA7L, RBBP9, RAB11A, LOXL2, PDLIM7, ZFP64, MEX3B, ACADM, AP5S1,
SUSD2, UCP2, CDH8, H1-10, GPANK1, CSNK2B, CADM1, ABL1, ANTKMT, ANXA6, ZNF383, UVSSA, ST6GALNAC2, ZBTB35, FNTB, LARP1, RBMXL1, KYAT3, RNF141, FTCDNL1, ANKRD36B, SNX4, HNRNPA1, CBX5, HOXB5,
SPCS1, GLT8D1, OPLAH, HOMEZ, MDM2, MYLK, PRPSAP1, RAB30, TAF6, CNPY4, EEF1E1, CPN2, ATP1B1, ZDHHC5, FSD1L, MC1R, SLC2A1, ADI1, FBXO9, EEF2, IRAK1BP1, LYRM1, GLUL, DCUN1D3, TUBG2,
P4HB, IMPA2, BUB3, TMEM52, NME7, BLZF1, ADORA1, MON2, FANCD2, REXO2, HHLA2, DDX46, CYTH2, YES1, RAB6C, PIGW, MYO19, ZNF444, EGR3, ARMC8, MCM7, AP4M1, PLD1, EHMT2, C2,
NUP160, MTRNR2L2, ACOT7, STK32A, CXXC5, RLIM, CDR2L, SMAD2, METTL1, EEF1AKMT3, POLK, CERT1, ZCCHC12, VSTM2B, HMOX1, NUDT13, NKX3-2, JMJD1C, WDR19, C15orf61, TMSB10, AP1B1, CFAP206, ZBED5, PRR19,
PAFAH1B3, SEC24C, EVL, TEX264, PRPF38B, HDGF, FDFT1, SASS6, PMP22, DCAKD, MLLT10, PALS1, LEKR1, LZTR1, RELA, PDIA5, TMEM171, PPP1R15B, ZNF790, ZNF345, MANSC4, KLHL42, CLTA, PHLDA1, RNF121,
LOC100133315, ENAH, VAC14, DIAPH3, C6orf136, MEA1, KLHDC3, DEPDC1, FRG1, IMP3, GOLGA5, CERS6, PAK1, HES6, RBM12B, SSH2, EFCAB5, RASD1, SAPCD2, ATP11A, GNG2, ACCS, TMA16, RBIS, PANK1,
UTP6, HS3ST3A1, HEATR1, NCOR1, H3C15, H3C14, CRYBG1, KLHL18, KIF9, CC2D2B, RIPOR3, WNT16, APC, HDAC9, DSG2, INTS15, LAMC2, LRCH3, RNF113A, NDUFA1, FASTKD1, TCEANC, RCAN2, SYCE2, SLC22A4,
COMMD1, CCT4, ZSCAN31, CSTB, SLC2A11, LRRC8C, COL21A1, NME2, RGMB, CATSPERE, CANT1, PLEKHG5, STK11IP, DNAJC19, SLC38A10, GSE1, STK38, ABHD17B, PWP2, NLRC5, LOC102724159, OGG1, PPP1CA, KLHL7, ERMP1,
ZNF783, ARSB, GAS2L1, POLD2, ATP5IF1, COL13A1, HMGN4, HES1, POLR2J3, KLC3, FARP2, TCF20, OLFM1, TXN2, AADAT, RUFY4, LSR, ATAD5, CRYBG3, ABCC6, RELB, RB1, ACKR3, VDR, PRORP,
PPP2R3C, SAMD11, CGRRF1, LTBP1, MRPL34, IGDCC4, RAB2A, MTA2, ZC3HAV1, IMMT, PSMC4, IKBIP, TIMCC, APAF1, TMEM38A, SMIM7, TENT5A, ZNF501, SMIM32, STEAP3, ZNF57, SETD5, SRD5A1, PGP, ZDHHC23,
MRPS23, VPS35L, HPS6, WIF1, DDX41, THOC1, BRD2, ZNF575, MPND, EMX2, SNX14, HSPA4L, CDC20, OGFOD1, NUDT21, MAMLD1, FLYWCH2, MAPK7, B9D1, THAP3, HMG20A, SEPHS1, DNAL1, NPAS4, DHDDS,
LGI4, RNF212B, NIPAL1, CNGA1, IGSF8, ARHGAP26, ULK2, WASHC3, C3orf80, SPDYE14, SPDYE10, HSD17B11, DBX2, UHRF1, ZNF550, SULT1A1, ZNF846, TRAPPC11, RWDD4, KPTN, ENTREP1, RBBP5, SEC16A, C9orf163, ELF1,
NDUFAB1, FLT3, UBIAD1, ZNF546, ASPSCR1, ZNF879, TET2, STUB1, TTC17, CD1D, STK4, CA5B, ANXA7, CLPX, SLC39A3, TACC1, KCNN2, ESR2, TRIM62, LUC7L, ZNF778, CHRNG, UPK2, CREB5, STPG1,
NIPAL3, TTC33, SLX1B, SLX1A, CRISPLD1, BOLA2B, BOLA2, SSBP1, STRIP1, PSMD3, MDM4, EEA1, TRAPPC3, KSR2, FBXW5, FAN1, C8G, TINF2, PODNL1, DCAF15, RNF135, FAAP24, CEP89, PRRC2B, ARNT,
ARL10, PIP5K1B, TMCC2, RASGRF2, IPO13, ZNF233, CDC50A, TADA1, NBPF1, MYL12B, CFAP90, MTRNR2L8, LRRN1, C22orf39, DLD, UBB, RHEB, WDPCP, STAT6, SLC25A5, MDH1, HOGA1, NUPR1, KCNK13, CAV1,
PALM3, FBXO22, IRX5, CRNDE, PLD6, LDLR, ELF2, SMIM8, THRAP3, TXN, TLE3, PIEZO1, SECISBP2, NAGLU, JUNB, ERLIN1, GNAI3, NFATC2IP, SLC38A9, ELP5, CTDNEP1, LRRC37A3, CSRNP1, ZNF71, UTP11,
EPC1, PRSS12, NHEJ1, RPL41, SAMD10, TSLIG1, TYW2, RBBP4, TTLL6, CASC3, PYM1, TP53BP1, SLC35A4, DYRK1B, APBB3, LGALS1, RCL1, PHLDA3, TMEM179B, MREG, GREB1, IRX6, FZD8, TWIST1, HAS3,
VOPP1, KCNK1, NOP2, ARID4A, SELENOF, HS2ST1, FGD4, CPLANE2, SNAP47, JMJD4, ZCCHC24, TPRKB, PIK3C2B, DCLRE1B, AP4B1, ITIH5, ZNF75A, UBTF, TIGD7, BFSP1, PCK2, NRL, JAK2, FAM193A, EFR3B,
IFT27, PRKAG1, AP2A1, AK4, UACA, KLHL12, GTF2H2C_2, GTF2H2C, VPS37A, CNOT7, UBE3C, DPYSL3, FAXDC2, TBX6, TBC1D5, TRDMT1, PNO1, MAST2, ANAPC1, CRYBB1, IGFBP3, TMEM229B, SRR, SMG6, PLEKHH1,
RTN1, CCDC6, CASTOR1, PDE4DIP, BCKDK, RPAP2, JADE3, GLMN, ZNF549, TOMM34, EEF1AKMT1, FAM177A1, SLC25A44, RPUSD3, MST1, MRPS2, USP22, FAM187A, HTR1B, MND1, MIPOL1, BCLAF3, CACFD1, ZNF573, ITGA3,
DACT1, CENPN, H2BC5, H1-4, EXOC5, AP5M1, GEM, TMEM43, CHCHD4, PCMT1, IER3, UPF3B, FBL, WDR74, SLC7A6OS, RAN, PRMT7, PPP1R37, KLHL32, COMMD6, RPL27, PHACTR4, MARCHF8, FAM227B, DTWD1,
SLC25A21, GMCL1, ASPM, PLXNA4, DECR1, ASL, ABCC8, INKA2, CCDC124, HTR5A, ESCO1, ZNG1E, ZNG1C, GTF2H5, SLC39A10, FBXO46, PSMD6, RPP14, IFRD1, HTD2, DGKD, BRWD1, BOLA2-SMG1P6, VAV2, SYPL1,
H3-3A, ARK2N, SAP30, HS1BP3, WSB1, UBASH3B, FAM185A, CFAP77, AVPR1B, TRNAU1AP, CNIH3, CDK11B, TPBG, PCNP, SLC38A8, LMAN2L, HOPX, HNRNPL, FAM151B, BCAR1, DHTKD1, CHCHD5, CDK11A, SOCS1, SLC24A1,
INTS14, BDNF, CCDC167, UBA3, DPF1, SMAP2, ERAP2, CGN, C1QTNF1, SYTL2, HEY1, CAPN15, CA11, TCAIM, C1orf174, ZSCAN5A, NKAIN1, FER, CEP83, CDKL5, SCO2, RGS7BP, POLL, HAUS5, GOLIM4,
DPCD, ADSL, GBA1, SZT2, MED8, DDOST, ACER3, SFSWAP, GLO1, CAMLG, SPRTN, GFI1, EXOC8, CAPN3, TMBIM4, KCNJ4, EGR1, PEX26, ABCF1, LCORL, ARHGAP24, SLC33A1, GDNF, FRA10AC1, BAG6,
CNTNAP1, CCR10, TBC1D4, KPNA3, TRIM29, PPM1D, BNIP2, PPME1, NOC3L, C2CD3, UNC13B, RABEPK, PCID2, DRAM1, CUL4A, LPAR5, ZNF566, UBE2K, SIRT4, FEM1A, DCPS, ATP5F1E, FAM156B, FAM156A, SPATA20,
HECTD1, PDX1, GPR180, RCOR3, NAB2, IFT22, FUNDC2, TSEN2, ASS1, TRIM36, ZNF787, ANK1, CUL2, ZNG1F, MXRA7, BRMS1L, MRPS18B, ZC3H4, SPTBN1, LSM10, COQ8A, XPO5, SULT2B1, POLH, DSTYK,
MAD2L1BP, USP31, VSIG10, TM7SF3, SART1, LFNG, ZFP36, PDE4D, ARHGAP19, CLCN5, TNPO2, REXO5, ERI2, DOCK8, ATP2B2, ITPRIP, CHMP4B, NOL11, LRRFIP2, BCAP29, PLEKHA8, ATP1A3, TDP1, EFCAB11, NID1,
GDF11, DCLRE1C, THOC6, TEX29, SPECC1L, SETD3, HCFC1R1, DDAH2, CCNK, SCAMP1, MICU3, CTNNBIP1, REXO4, NDUFS7, LMBRD1, ZCCHC7, ID2, FANCG, LOC100129484, FAM167A, ZFP14, TGIF1, SMPD4, MZT2B, LOC100421372,
HSPA14, ERO1A, CDNF, SPR, COX10, SORD, GTF2H2, EPHA2, SH2D4A, POLA1, MED23, C14orf119, ACIN1, ABCA3, FBXO16, CRTAP, CCNL2, SLC25A51, BLTP3B, GMEB2, DNAJC3, DDX18, UBE2F, SENP8, KCNS3,
TBC1D9, PSME4, NGF, HDGFL3, ACYP2, SLC25A30, SLC12A9, EPHB4, PSME1, CBLL1, ADRA2A, ZNF487, ZNF263, PDLIM5, MAK16, FBN1, APBB1, SCYL3, PLEKHG1, SFT2D2, RASSF4, MECOM, LTBP4, ZNF593, NOL3,
MYADM, C1orf232, ZNF180, FMNL2, MRPL38, GULP1, USP17L5, USP17L30, USP17L29, USP17L28, USP17L27, USP17L26, USP17L25, USP17L24, RAET1G, PTPRA, NRCAM, BMS1, ZBTB45, TMEM181, MSANTD2, KPNB1, EVI5, UBE2D3, PEAK1,
FIS1, CNOT1, C1orf21, SVIL, PPT2, GATA6, FBLN7, CCDC137, BIRC3, TOGARAM1, KLHL28, ZMPSTE24, TTLL7, GLS, SHISA4, FNIP1, ZNF142, CBX1, BCS1L, B4GALT1, ST7L, LONP1, EIF3CL, EIF3C, CATSPERD,
CAPZA1, RAB33B, TBCB, POLR2I, PGBD1, PDK3, SS18L2, SEC22C, ODC1, ARAP3, TMED1, PDE7B, MLF2, RPL22, PPM1L, DBI, C2orf76, ADD2, TARDBP, PTPRS, ZNF280C, ECSIT, YPEL1, SESN1, MRPS7,
GGA3, CLASP2, CEP57L1, PYROXD1, ISOC2, HLA-E, ENDOV, DRC8, RPL39L, PLD3, CACHD1, C19orf47, ZNF408, ARHGAP1, LUC7L2, CMTM3, ZNF33A, PPIC, GINM1, C7orf25, ZYG11A, ST7, SRRM2, MAP3K9, CIZ1

Factor: ZNF449 (zinc finger protein 449)
